Gene group: Olfactory receptors, family 56 (OR56)
Species: Homo sapiens
Database: HGNC gene groups
Identifier: HGNC group 167
Parent terms: subgroup of Olfactory receptors (OR)

Members (9):
- OR56A3 (olfactory receptor family 56 subfamily A member 3)
- OR56A4 (olfactory receptor family 56 subfamily A member 4)
- OR56A7P (olfactory receptor family 56 subfamily A member 7 pseudogene)
- OR56A5 (olfactory receptor family 56 subfamily A member 5)
- OR56B2 (olfactory receptor family 56 subfamily B member 2)
- OR56B4 (olfactory receptor family 56 subfamily B member 4)
- OR56B3P (olfactory receptor family 56 subfamily B member 3 pseudogene)
- OR56A1 (olfactory receptor family 56 subfamily A member 1)
- OR56B1 (olfactory receptor family 56 subfamily B member 1)
